Organism: Homo sapiens
Source: Harmonizome dataset MotifMap Predicted Transcription Factor Targets (part 1 of 2)
Set type: transcription factor
Association: target gene-transcription factor associations predicted using known transcription factor binding site motifs
Measurement: association by computational motif search

Genes (3350):
DRD2, SOCS2-AS1, ATP9B, FAM50A, CLDN12, MLLT11, JDP2, BRD2, NCDN, GLIPR1, AFDN, PLEKHA5, LINC00314, DNHD1, LOC100294362, SH2D1A, ATOSB, DLGAP1-AS3, CEP78, MIR4794, CACNA2D3, WDR19, PCDH11Y, MEIG1, B4GALT6,
THOC1, CABP1, SNORA9, NDUFV1, SPRR2F, ACACB, MYT1, MIB1, LRRC7, TSPAN1, KIF6, ST7, ANXA13, SMAD2, UNC13C, GTF3C2, NKAIN3, LMBRD1, PSRC1, CEP104, DMXL1, ERCC2, EXOSC10, RPL13AP6, CLDN10,
NUCB2, TXNDC16, LOC389895, TMEM87A, GPR176, BUB1B, CDC20, KLRK1, EFEMP1, SV2B, GTF2H5, CCDC80, ASB9, B4GALT2, SYN1, RGS1, ANKRD49, UNC5D, MIR4493, MYH13, QRFPR, PRSS23, CD74, CRB2, XTBD1,
EHBP1L1, RPL41, SGPP2, SH3RF2, PKN1, MECR, ENO3, AGTR1, TTC21A, BOLL, DEPDC1B, ARHGAP24, TRIM2, LRP4, HOTTIP, KRTAP4-7, CLRN3, WTAPP1, DAGLB, GNPDA2, HDAC1, DDRGK1, CALM3, CORIN, CAMTA1,
DENND2D, ASPM, CH25H, EBF3, CPA1, OR56A4, CEP350, UBAP2, ADAMTS9, TCF7, LPIN1, DNALI1, ADAR, MIR4695, SKIC8, INTS15, MYOZ2, IL36G, SPINK8, PLEKHA7, UBAP1, MIR4699, TAMM41, SLC8A3, TNNT1,
TAF10, DHX58, SNAP91, GRIK1, GLRA4, CFAP47, RAD52, MIR3910-2, CIMAP1C, LINC00640, FLJ42351, CWC25, SAXO6, BTK, MAFG, LOC100287792, LINC00343, TCEAL2, TANC1, TNXB, MIR3145, ADPRM, NOL8, IRS1, PHF20L1,
C2CD4A, AP4B1-AS1, TP53AIP1, OIP5, PDGFRA, VEZT, APBB3, HTATSF1, KAT6A, PAQR7, HDAC8, CD82, MAP3K4, PCYOX1, SERPINA3, C20orf96, FOXP2, G3BP1, DOCK11, ABHD1, ADAMTSL1, STARD3, SLC15A1, PDE1B, FOXO1,
SAXO1, LMAN1, FGFBP1, LOC100240735, CD22, TEX47, CADM1, RTP4, ZBTB26, SMTN, EGFR, SVEP1, CYP2E1, TSGA13, MIR1915, CACNB4, TAF9, CFB, CELA1, C1QTNF1, SLC25A42, KCNJ3, GOLGA2, LOC729683, STAU2,
HELT, ANAPC7, MAP3K9, C15orf32, DNM1P35, BICDL1, MAGEB3, PIP5K1A, LINC00707, RCAN3, GARS1, AOPEP, KDM5A, MTA3, LINC03041, CCL1, THNSL1, FZD5, C12orf57, WWC1, MRGPRG, LOC100289673, OCRL, KLRD1, NMI,
ATP2B2, RLBP1, MRPS7, FNTB, TCAIM, MIR3976, LOC100506804, HHLA1, ZP3, SEPHS1, ARMC5, NUP35, NEFH, FEM1A, OR6A2, WT1, HLA-DMA, FEV, GRM8, SMYD5, PTPRG-AS1, NDUFA1, DDX21, SCARNA23, IQCF5,
LOC100132146, LRRC55, UNQ6494, EXD1, SLC44A3, TTC9B, NOP16, PHC3, LMX1A, RBBP9, CPNE8, SH3PXD2A, KDM3A, MIR1322, MAPK10, MIR378D2, FAM124A, OR51A7, MANSC1, ECT2, CDR1, SNORD77, IHH, RCL1, GANC,
LPAR5, REXO2, IL6ST, SMIM10L2A, KRTAP21-2, TMIGD1, GGACT, RGS22, KCND3, NKX6-1, CEP170B, OVOL1, FCER1G, TENT2, CD1A, SAMD13, IRAK1BP1, PRRC2B, GNPTAB, CPSF7, SLC16A10, RBMX2, DOCK2, SLC18A3, CDH23,
CD8A, RGS7, MTSS1, ABCA15P, BICD2, SLC37A2, CAAP1, LINC00934, P3H2, PAAF1, CLCA2, HECW1, FGF6, NFASC, ENTPD6, DEFB107B, MIR101-2, CHKA, LZTR1, ALOX5AP, ZNF879, KCTD5, RAD54L, MIR1204, ATF6B,
TMEM63B, RPS27L, RGS3, MIR3192, THAP2, NVL, FMO1, CITED2, MTMR7, OR6P1, CDCP1, BAIAP2-DT, FATE1, RNF175, IFT27, SAMD4A, GLRX3, SPATA42, MIR147A, AGAP2, CPS1, MCC, PRG2, SEPTIN7, SPAG6,
FILIP1, DENND1A, ATP1A2, RIMKLB, TTC32, SULF1, EDN2, TXNDC17, PNLIPRP2, NUP93, KALRN, B4GALNT3, RAMP2, S100A4, TGIF1, GCH1, TGFBR1, KIF5C, ATP2B4, PIK3C2G, PATE1, MLH1, ETNK1, UBR4, USP54,
EHF, CTDP1, CLNS1A, MOK, AZI2, CNP, MIR3935, SLC6A14, DOCK8, MYBL1, SPATA8-AS1, NR1I2, WDR77, OR10G7, KCTD6, MYO1E, MIR890, ZDHHC14, MIR924HG, MIR4778, MIR4490, RGR, TNFAIP3, SMOC2, MIR4443,
CAP1, SPTBN1, MIER3, GRIN3A, BCAR3, FAM227B, ZNF800, CLASRP, NICOL1, PEX1, ST18, H1-8, GNAS-AS1, ARCN1, PCBP1-AS1, MAST1, BKGD, MGST1, ZC3H3, C18orf54, CEP135, FER, BBOX1, STX12, GLCE,
MYF5, CHST3, SLC25A3P1, STX17, FUOM, SYCP3, SERPINB2, KARS1, SLC38A7, ZC3H7B, METRNL, ESR1, RFX3, MIR548AC, OXGR1, TRIM26, CD72, DCUN1D3, PTGER3, ADD1, ATP1B4, RGS19, KCNK1, TMEM14A, SCN5A,
AQP2, FGD3, GPBP1L1, FHL1, ITGA5, LRRC63, SNORD103A, MIR3917, TSPYL3, BCL9, H2AZ1, CSTF2, CCR9, PTPN1, GPR21, SYNPO, CREM, DDX19A, MIR205HG, TMEM204, ABHD13, USP8, GANAB, LOC339529, NELL2,
KCNT2, SIRPA, GSG1, FN1, TRAPPC2, RNF122, TLCD4, STMN4, TSPAN18, MYH15, RBMS3, MYBPC1, MIR548F3, DDI1, MUC19, MATR3, ADD2, FUBP3, GCN1, MIR4688, AIFM1, MIR638, SOX21, EXOC4, PVT1,
CREB3L2, ZCCHC4, KRT31, SNORA72, SIL1, PHF8, SLC7A7, ETV5, SZT2, TM2D1, CYP2C8, CNTROB, CUL5, FGFR1, PPARD, MIR548F5, HMX2, MYO16, SNORA63, TFPI, PAPOLG, KIAA0408, MTCL3, HDGFL2, MIR548AS,
IAPP, MIR3173, CGNL1, LOC285768, DIPK2A, FFAR2, NR2E3, TBR1, APBA1, RPS29, RREB1, CLCNKA, BCL11A, P2RX1, FST, TTC31, CRYBG3, CACNA1D, TPD52L1, OIP5-AS1, OR6N1, NUP160, CD160, LCE6A, EFHD2,
TRAF3IP3, SEPTIN4, MED12, HBEGF, TASOR, IFNL4, LTAP1, B4GALNT1, KRT23, KLHL42, SH3GLB1, GARIN1A, SORBS1, AVL9, SEC11A, CLXN, HACL2, FRMD3, MYO18B, PCDHB14, LRRN3, SPNS2, ERO1B, ANKRD13B, EGF,
STK33, RRM2B, PRRC2C, TM9SF1, LOC100506403, FOXL2, FRMD4A, ARL14EP, UGT1A5, MMP9, FBXL13, BSX, TLE1, MIR4297, ANGPTL1, IQGAP2, OSBPL5, NHS, NUP188, ZNF568, NOAZFP, MIX23, ARL6IP4, RRP1B, DNAH12,
MICAL1, PPT2-EGFL8, MIR4315-1, RPS6KB2, UQCRQ, PLEKHH2, GPR65, DYRK3, IFI16, SAMD7, PTGS1, MIR4761, FSD2, CLLU1-AS1, BCL7A, ARHGEF28, ASPH, NHSL3, OR8B2, WDR24, OST4, KDM4B, TRIM36, NUDT5, PDCD1LG2,
IGSF6, IFFO2, ZZEF1, KRT81, UTP14A, PFKFB3, COL27A1, SLC1A4, IL16, GCNT2, CREG1, ARID1A, ANK3, CALML5, KIAA1328, ITPA, RNF25, HYCC1, CAST, PAK2, HNRNPA3, ANKRD36BP1, CRYGC, SLC26A8, MXI1,
S100PBP, IFIT5, MSI2, SPMIP7, PARP8, OR51T1, FETUB, MIB2, LINC00678, HOXC4, DUOX2, PLEKHO1, LRP2BP, CAMK2G, SMG5, SLC38A1, LDLRAD3, GALNT14, OSBPL8, TP53I13, MIR4280, ARNT2, DGKG, AAK1, TFB1M,
GCA, PTPN23, UBL7, TRPC4, FBRS, SNORD15B, PPWD1, C4B_2, DHX40, SNORD113-5, ETFDH, LYLDT1, PDS5B, ADGRG7, GRP, FAM193A, ITSN1, PLEKHS1, MGC39545, DACH1, STARD13-AS, ULK3, KCNIP1, B3GALT2, MGP,
NUP37, MAGEB2, RNU6-72P, PDE8B, TRIM40, TAMALIN, FOSL2, NRG1, CRACDL, FXR2, AHDC1, ARL16, SEZ6L, CA11, MOBP, DPM3, GMFG, MIR5584, REM2, CNPY2, RDX, TBCEL, PSPC1, OLFM4, AP3S1,
TMX1, DUSP22, LAMC1, GRAMD1C, SPTBN4, PPP1CB, TLX1, SGPL1, DCSTAMP, FMR1, ALOX12B, CCR1, ABHD3, ANHX, NLK, TMEM9B-AS1, ZBTB38, PTN, PSMD4, HNRNPUL2-BSCL2, OTOS, ADIPOR2, CORO2B, MIR181A2HG, CACNA1C,
IGSF9B, FANCM, SMCO4, LINC00398, KRT42P, LOC494150, POLA1, OR11H6, ZMAT3, KANSL1, SNRNP48, MPP3, DSCAML1, MIR592, FRS3, AQP6, DZIP1, ENTPD3-AS1, USP6NL, PIBF1, POLR1HASP, CAPN11, FLJ44313, PODXL, TMEM108,
PTPN6, EHHADH, CEP192, IYD, PLEKHD1, PRRT1, MIR610, PACS1, BRMS1, TNFRSF19, RPL7L1, CEP85, PIGM, SCGB3A2, CD2, ATP10D, BHLHE41, GRIA2, SYNE2, ANKRD6, TUBA1C, CEP290, C1GALT1C1, C10orf67, TCEAL5,
TACC2, PDGFD, GNAI3, LRPPRC, TUBB3, CCNG1, GSE1, PHC2, CHRDL2, B3GNT6, PDE7A, MIR656, RNF40, DNAH8, TEX26-AS1, DIAPH3-AS1, RPSAP52, CHI3L2, WIPF2, TOP2B, COPS5, FXYD5, DNAJB14, EPS8L2, CHRNA7,
MRPS15, TMEM116, RGS6, NMU, PCDHB9, GPR37, LINC02694, SNX14, LOC649133, ZNF341, SNORD84, ATN1, CIDEB, LONRF1, NTRK3, ABCA8, C2orf66, SNORA58, STXBP6, VNN3P, CDC14A, KCNK17, SMG6, RNF128, PLA2G7,
SCARNA4, WNK4, CKMT1B, NTS, CNOT6, MIR3671, MAP2K3, TRIP10, SNORD56B, SNORA64, MIR7-1, UQCRC1, IMMP1L, LINC00332, DDX23, MIR500A, GREM1, FAT2, RGL2, ZDHHC17, GRK7, DDX42, PRKCI, GART, ZFP64,
ZNF518A, MSN, EMC9, PARP2, MFSD8, PSORS1C1, LOC100505549, KIRREL3, MAP4K5, SCNM1, DOK6, COQ8A, TPCN1, PTPRB, TXLNA, TPI1P2, MIR1200, DMRT1, MIR554, ZNF512, KATNBL1, MIR4281, PIGO, CYB5R2, KIF3A,
MIR4475, TFAP2A, TCF7L2, SNRNP40, ERGIC1, CIMAP3, OR5T3, PDGFA, ZSWIM8, DNAJB4, MYCBP2-AS1, ERCC6L2-AS1, SYMPK, P2RX3, BRD8, NXT1, FKBP15, STK16, PGGT1B, LPL, RTCB, PAX6-AS1, CCDC134, PCOLCE, ARHGAP21,
PTK7, LRRTM1, MIR2117, RGP1, MIR4275, PLPP5, SGIP1, CLIP1, MAJIN, MIR125B2, ZFYVE16, DNAL4, EEF1E1, MIR133A1, METTL15, TAB2, TOB1-AS1, LOC401177, VXN, PON3, OXR1, PDCL, MYD88, NCAPD3, APOA5,
PLEKHM3, ANKFY1, REPS1, PLCB1, CIMAP1A, CPD, GPS2, CPXM2, LRRC27, TAF5L, MIR3129, CDKL2, GGT6, PPARGC1A, CACNG4, SEMA6C, CLDN20, FNDC4, IL17RE, PER2, INHA, MCM3, WDR36, PTPRVP, PHKG2,
NPBWR1, OR2A5, HSD17B10, ITIH1, ANKRD44, WNK1, WNT2B, NHERF2, ROMO1, FOXO4, UBE2H, ZNF263, SARS2, AARS2, PCDHGA6, NOL4, MDC1, GON4L, ZNF410, MIR604, DPPA4, SRGN, LAT, SLC46A1, MIR4470,
MAGEB18, LOC100506274, SLC45A3, CHTOP, POU2F1, FSIP2, SNORA5C, UNC13B, XKR6, FAM135A, PCNX3, PIR-FIGF, LOC100287944, ATP6V0C, RB1, OGFRL1, UBE3A, HCCS, SNORD66, KAZN, NCOR1, TLN1, TBC1D21, ATP6V1B2, TGM1,
MIR4642, NAP1L1, FAABTP, PAQR5, ABCA3, PTCHD1, SH3RF3, MIR31, MEF2C, RFX6, ARHGEF26, SPPL2A, PXK, D21S2088E, GPN2, SNORD91A, CFAP92, PWWP3B, LINC00882, BRCA1, RANBP10, ERCC4, RAB11FIP2, PFKM, SERPINB11,
SNX30, ZC3H7A, WDFY3, SMIM3, KNTC1, SPAG5, LARP1B, MEGF11, FAM120A, FAM187B, ARSB, TRAPPC11, MANSC4, CUBN, TXNRD1, ECHDC2, DZIP1L, HKDC1, MS4A13, CRBN, LRRC43, NKX2-2, KRT86, MIR3944, PPM1G,
MAGEB5, TMEM51, AGO1, GFPT2, MIR4672, OTOA, HPS1, RBKS, PMS1, RASGRP3, ATP11B, PLS1, LOC285762, ADTRP, CCDC97, C11orf16, B4GALT4, PRSS1, SLC35F6, CCNDBP1, CPS1-IT1, GGTA1P, SNHG12, EPHB3, CCNG2,
SFPQ, MYOZ1, TSPYL4, UNK, SAMD3, ABCB6, C9, ANGPT1, IMPDH1, ABCA6, ULK4, RALB, BRD4, NR2C1, FLJ31104, TMED8, SPATA46, GALR1, RPP21, AKNAD1, SIGLEC1, ATXN1L, FGF5, ZNF609, CXXC1,
TSPAN16, HAPLN3, LOC100131626, EVI2B, DENND2B, PATL2, SLIT2-IT1, TMEM147, LINC00310, NDUFA9, PHF5A, OR1N1, ECT2L, ATP5F1A, INCA1, PLEKHA6, EPHA1, PRXL2A, DOP1A, HLA-DMB, CEP112, PLSCR1, UBL4B, PRSS16, MIR766,
SEL1L, DNAI3, AFG3L1P, DNPEP, TRMT6, SLC37A3, SLC4A10, COLGALT2, PPM1H, NRXN3, MID1IP1, ZBED2, LRRC3B, FANCI, TGM3, SEPTIN8, CTTNBP2NL, OR10A4, MYO5A, REEP3, RSPO3, VEGFD, DMRT2, MIR5006, PRDM2,
LOXHD1, SLC26A9, GUCY2F, PCSK1, TTYH2, GARNL3, NCKAP5, PPM1M, TXN2, NISCH, CEP63, RGS7BP, KRT32, MRPL9, BACE1, ARPP21, MIR4308, CACHD1, CYFIP2, AMPD2, DEPDC5, GALNT15, POGZ, GPAM, PSME1,
PRSS38, XRCC6, MIR3974, GSAP, CDC42EP3, PDE12, LILRB4, LIN52, CEP68, CKAP2L, DNAJC21, XXYLT1, CHODL, PIP5K1B, FBXO25, CD3D, MYH11, TFDP2, SIPA1L1, HHAT, IL2, SNTG1, GLIS3, LRRC4, RASAL2,
HEBP2, GRPEL2, CEBPG, GNAS, TTC21B, USP48, GPR183, NHLH1, MIOS, FNBP4, BMPER, MIR944, FOXN3, RPL9, SCAF1, SPOPL, SMAP2, TLX2, ADAMTS19, GDF11, EVI5, TIGD6, MYO15A, TRAF3IP2, MKLN1,
GLRA2, BHLHE40-AS1, MIR137HG, TAFA1, EPO, KMT2A, UMPS, NRP1, GGH, PSAT1, SLA, AFF4, CRAMP1, DOK5, ISL2, AEBP1, GPC6, RNFT1, SORCS2, TF, LRRC39, WNK2, FAM234B, HACL1, LIMCH1,
WBP1L, INHBA-AS1, FITM2, DAAM1, MAP2K1, EZH1, PLAC8L1, GJB2, RANBP3L, MBOAT1, LIMK2, PPM1J, DRC3, OR8D2, UTP4, MRPL2, CD276, EPC2, LRRC58, SERPINB7, SLC35H1, CYP2U1, WIF1, KLRC4-KLRK1, TCEAL3,
ZNG1A, RSKR, CAMSAP3, PRKN, CACNB2, RBP1, PHACTR1, VSIG1, MIR618, PZP2P, POLR3G, PUS10, PLEKHM1, SMARCD1, KCNH2, RAB19, SIX1, WDR93, OR4B1, ITIH5, NINL, ELAPOR1, STT3A, MYL4, KXD1,
FGD5-AS1, DGKH, YIPF7, MIP, INIP, MIR190B, LY6G5B, LOC100130744, PLIN1, APOF, FUNDC2P2, TMEM201, TUFT1, LRRC36, MIR5586, LINC00331, MATN4, FOSB, SERPINA7, UHRF1, EDIL3, LDLRAD4, TSR2, MTCH1, SRSF5,
KCNK2, LDLRAD2, CCL22, CFAP91, ZBTB48, KATNAL2, POLR2H, MFAP3, COPZ1, CIP2A, ATP8A2, GRK1, SLC44A1, SUMF2, LOC200726, SST, ZNF619, TLDC2, TEX11, SLC38A3, INSYN2B, SCRN3, TDRD7, TLL2, ATPAF2,
LEAP2, DNAJC8, OR6C74, LOC145837, PCDH7, TSKU, F2R, PRR16, HMGA1, LGR6, LDLRAP1, SP8, MIR4279, OR13J1, LCOR, MIR4318, PCDH11X, SLC8A1, SNRNP200, MRC1, STAT1, SMIM14, TRPM3, FOXN1, FREY1,
SERPINE1, RUNX1T1, KIF4A, LRRFIP2, WDR90, KCNMB4, TNS1, SMIM20, ATP1A4, LTB4R2, RIOK2, CSF1R, DAPK1, MESD, TSHB, PPP4R3A, ATXN7L1, SNORA36A, GPR82, ANKRD37, PARD3, SACS, ABCC4, GTPBP8, KIF1B,
KCNS3, IGIP, PLPP6, ARPC2, SLCO2A1, FAXC, HOXB9, HCG25, GRAMD1B, GINS2, KRTAP8-1, ARRDC1, ZNF565, HIVEP2, KIF26B, TMEM82, GOLPH3L, PPP2R2B, KIFAP3, NHSL1-AS1, PRR3, ADGRV1, IFT70A, SARM1, PI4KA,
HERC4, TMTC2, ZNF618, SRRM4, SLC12A8, LOC100130899, FAP, ROPN1, CHRM1, FAM234A, RPAP2, SNORA70C, ACOT9, PHKA2-AS1, TSPAN33, CIAO2B, CBFA2T2, PDZD2, KLHL25, ZC3H11A, MIR502, RNF150, MACF1, TFE3, CTNS,
PMVK, SLC17A3, SOD1, THBS2, NDUFAF3, INPP5J, ALDOB, CASP4, GKN2, LCE3E, MIR324, RARA, NBEAL2, ZGPAT, PAX9, HPGDS, FHOD3, SHLD2P1, SLC28A3, DGLUCY, COL6A4P1, LUZP6, TTC16, SIDT1, KLHL4,
NAMPT, DST, CDC27, BTF3L4, NADSYN1, GPR19, MYLK, MIR122, OR5L2, LOC284933, SLC2A6, FOXM1, CNTF, SERPINE3, XPNPEP1, PDE2A, NGFR, LEF1-AS1, PAN3, PSMA7, UVRAG, ERAP1, USP4, DALRD3, ZDHHC21,
NOD1, EPHB4, GPRC5B, PROX1, DNAAF9, PPP1R16B, GABPB2, ID4, HOTAIRM1, PPP2R1A, ATRIP, WIPF1, GAPVD1, DUS4L, STK25, KCNMB2, KIAA0040, MMP7, MARK3, CYTH1, GBA3, EXT1, C5orf63, SLC38A4, CRTC1,
HELQ, SLC39A7, CAMTA2, KIAA0586, PKIB, KRT19P2, PLAAT5, PDZRN4, GRHPR, MIR921, NPVF, HMHB1, UMODL1, MIR3142, SLC25A22, SLC38A9, ADSS1, CEP128, GPR173, LGI1, NET1, DPPA2, USP40, MED15, SGCD,
C9orf153, MINAR2, SLC14A1, SLAIN2, MLH3, MYH10, CDC50CP, MYO6, MED24, SCN8A, CBX3, NME7, LOC100289361, LZTS2, RET, SLITRK2, TENT5D, ELOVL6, LOC100499484, NUP62CL, STAG3, ASAP2, ICAM3, PTPRA, GAK,
KRT35, AP1S1, G6PC2, PRLHR, RHBG, CHD6, KRABD3, GUCY2EP, PRPF38A, BICC1, EIF3A, NETO1, AP4E1, PTPN14, STK39, MAEL, TAGLN, FLOT2, C1QTNF7, PARG, C2CD3, TNNC2, HSCB, STK38L, CXCL14,
MEST, YBX1, TNMD, RBP2, TMEM135, HMG20A, VWA8, C1orf167, CTAGE1, ALCAM, KLC2, UNC119B, TIMM50, RPGRIP1L, CSNK1D, HPS4, CFAP141, SLC22A24, LOC654841, SGMS2, SKAP2, CBR4, FAM120A2P, MROH7, ACTR1A,
SCUBE1, SERTM1, FRMD6, MYO1B, DEDD2, COL12A1, MYH1, LHX9, MIR5579, TINF2, C2, EXOC6, SPDYC, NPEPL1, LINC00312, SLC43A1, ABRACL, FAM185A, CMYA5, ZBTB17, RTL9, MIR320E, SERINC2, ITGA4, EIF4G1

Set: GR
nuclear receptor subfamily 3, group C, member 1 (glucocorticoid receptor). This gene encodes glucocorticoid receptor, which can function both as a transcription factor that binds to glucocorticoid response elements in the promoters of glucocorticoid responsive genes to activate their transcription, and as a regulator of other transcription factors. This receptor is typically found in the cytoplasm, but upon ligand binding, is transported into the nucleus. It is involved in inflammatory responses, cellular proliferation, and differentiation in target tissues. Mutations in this gene are associated with generalized glucocorticoid resistance. Alternative splicing of this gene results in transcript variants encoding either the same or different isoforms. Additional isoforms resulting from the use of alternate in-frame translation initiation sites have also been described, and shown to be functional, displaying diverse cytoplasm-to-nucleus trafficking patterns and distinct transcriptional activities (PMID:15866175). [provided by RefSeq, Feb 2011] (NCBI Entrez Gene Database, 2908)
